# hereditary spastic paraplegia 45

Organism: Rattus norvegicus
Source: Rat Genome Database disease ontology annotations
Evidence codes: ISO sequence orthology

A hereditary spastic paraplegia that has material basis in mutation in the NT5C2 gene on chromosome 10q24.

Genes annotated directly (1):
- Nt5c2 (5'-nucleotidase, cytosolic II): ISO from OMIM; ISO from ClinVar PMID:16199547

Identifier: DOID:0110797
Synonyms: autosomal recessive spastic paraplegia 45; autosomal recessive spastic paraplegia type 45; autosomal recessive spastic paraplegia type 65; SPG45; SPG65
Parent terms: is a autosomal recessive disease; is a hereditary spastic paraplegia
